progressive retinal dystrophy due to retinol transport defect
Homo sapiens, GenCC gene-disease validity submissions

Identifier: MONDO:0014060

Genes (1):
- RBP4 (retinol binding protein 4): moderate (autosomal recessive, Ambry Genetics); strong (autosomal recessive, Labcorp Genetics (formerly Invitae)) PMID:9888420 PMID:10232633; supportive (autosomal recessive, Orphanet) PMID:23189188; definitive (autosomal recessive, G2P) PMID:9888420 PMID:23189188; 2 more
